Limited jaw opening
Homo sapiens, Enrichr library DisGeNET

Set type: genes associated with a disease
Resource: https://www.disgenet.org

Genes (9):
LIFR, SF3B4, PSAT1, MYH8, HSPG2, GBA1, MYMK, PHGDH, EDNRA
